# Adult-Onset Immunodeficiency

Organism: Homo sapiens
Source: Harmonizome dataset DisGeNET Gene-Disease Associations
Set type: disease
Association: gene-disease associations curated from genetic association studies
Measurement: genetic association by data aggregation from genome-wide association and other genetic association studies

Genes (9):
ADA, GSN, HLA-DQB1, HLA-DRB1, HP, IFNA1, IFNA13, IFNG, TTR

Link: https://www.disgenet.org/browser/0/1/0/C4543811
